microRNA set: RALBP1
Species: Homo sapiens
Database: miEAA, NPInter mature

microRNAs (34):
- hsa-miR-507
- hsa-miR-181a-3p
- hsa-miR-135b-3p
- hsa-miR-10b-3p
- hsa-miR-181b-5p
- hsa-miR-488-3p
- hsa-miR-675-3p
- hsa-miR-181c-3p
- hsa-miR-30d-3p
- hsa-miR-515-3p
- hsa-miR-30e-3p
- hsa-miR-513b-5p
- hsa-miR-3120-3p
- hsa-miR-181d-5p
- hsa-miR-3121-3p
- hsa-miR-30a-3p
- hsa-miR-29b-1-5p
- hsa-miR-198
- hsa-miR-3180-3p
- hsa-miR-450b-3p
- hsa-miR-493-3p
- hsa-miR-766-3p
- hsa-miR-135a-5p
- hsa-miR-431-3p
- hsa-miR-942-5p
- hsa-miR-125a-3p
- hsa-miR-140-3p
- hsa-miR-624-3p
- hsa-miR-557
- hsa-miR-519e-3p
- hsa-miR-4262
- hsa-miR-615-3p
- hsa-miR-93-3p
- hsa-miR-3065-3p
